Transcription factor: Lhx3 (LIM homeobox protein 3) (part 2 of 2)
Species: Mus musculus
Database: UniBind robust binding sites
Method: ChIP-seq peaks with a well-placed motif match, within 1000 bases of a transcription start site; from most of the collection's experiments

Genes with a site, most supported first, continued:
Tns1, Gm37931, Pnkd, Catip, Stk11ip, Mir6352, Nyap2, ENSMUSG00000087538, Kcnj13, Ugt1a1, Thap4, ENSMUSG00000101952, Ppip5k2, Pam, 1810006J02Rik, Gm24030, Gli2, Lypd1, Ubxn4, Dars1, Mir135b, Tmem81, Atp2b4, Tmem9, Inava,
Gm37552, Camsap2, Aspm, Gm25663, Gm22966, Gm29072, Colgalt2, Shcbp1l, Glul, Lhx4, Cryzl2, Brinp2, Gm26224, Gm22357, Gm22489, Gm37634, Tnfsf18, Suco, Creg1, Gm37982, Uck2, ENSMUSG00000102909, Ufc1, Klhdc9, Pex19,
Apcs, Gm36307, ENSMUSG00000093132, Cox20, ENSMUSG00000086350, Drc8, Degs1, Gm37542, Taf1a, Iars2, Gm37785, Gm37929, Esrrg, 9330162B11Rik, ENSMUSG00000104464, Gm26203, ENSMUSG00000103653, ENSMUSG00000094131, Gm8155, Plekhg1, ENSMUSG00000101621, Adgb, Utrn, Gm33104, ENSMUSG00000069713,
Raet1e, H60b, ENSMUSG00000111950, ENSMUSG00000112610, Cenpw, Gm48093, Clvs2, ENSMUSG00000046463, Marcks, Ccn6, Gm8055, Gtf3c6, ENSMUSG00000065870, Snord3a, ENSMUSG00000038491, Fig4, Ak9, Zbtb24, Mir3473b, Ccdc162, Gm26464, Popdc1, Gm47018, Dcbld1, Gm47738,
Asf1a, Mcm9, Hnrnph3, Pbld2, 4930407I19Rik, Jmjd1c, Gm29774, Tmem26, Ank3, 1700113B09Rik, C730027H18Rik, Ddt, Gm35721, Med16, ENSMUSG00000095023, Kiss1r, R3hdm4, Wdr18, Tmem259, ENSMUSG00000095615, Mob3a, Izumo4, Dapk3, ENSMUSG00000053603, Gm4924,
Fhl4, Tmem263, Igf1, Slc17a8, Slc25a3, ENSMUSG00000088608, Mrpl42, ENSMUSG00000096486, Gm48505, Gm48507, Gm34297, Gm34574, Dusp6, Gm36997, Nap1l1, Thap2, Ptprr, Yeats4, Gm48772, Gm37852, Saxo6, D930020B18Rik, Mir546, R3hdm2, Pan2,
Esyt1, Gm29585, Rps26, Rab5b, Dnajc14, Tmem198b, Ormdl2, Sarnp, ENSMUSG00000087111, Drg1, Mtmr3, Urgcp, Ube2d-ps, Sec61g, Plek, Cnrip1, Pno1, Dnaaf10, Gm23093, ENSMUSG00000088223, Otx1, Gm12055, ENSMUSG00000077621, Commd1b, Fam161a,
ENSMUSG00000082294, Mir216a, Rps27a, Clhc1, Nsg2, Snrnp25, Wwc1, ENSMUSG00000085533, Ccnjl, Mir8100, Or2y1e, Rnf130, Mrnip, Hnrnph1, Phykpl, Carinh, Gemin5, H2bc27, Trim17, H2ac25, H2bc26, ENSMUSG00000106175, Tmem11, Gm12293, Adprm,
Sco1, Usp43, Fxr2, Gm12309, Polr2a, Derl2, Mis12, Tekt1, Zzef1, Cyb5d2, Srr, Smg6, Mir22hg, Prpf8, Rilp, Myo1c, Nxn, Timm22, Taok1, Spag5, Nf1, Zfp207, Psmd11, AA465934, Ccl4,
Ints2, Rad51c, Tex14, ENSMUSG00000096205, Rnf43, Dynll2, Gm15893, ENSMUSG00000077706, Tom1l1, 4930405D11Rik, Spag9, Kat7, Gm11520, Ngfr, Atp5mc1, ENSMUSG00000099107, ENSMUSG00000099133, ENSMUSG00000075589, Gm11537, Pnpo, Mrpl45, 2410003L11Rik, Rpl23, ENSMUSG00000093013, Med1,
Cdk12, ENSMUSG00000098827, Med24, Wipf2, Top2a, Krt25, Krt23, Stat3, Tmem106a, ENSMUSG00000065820, ENSMUSG00000065944, Dhx8, 4930417O22Rik, Gm11585, Grn, Fzd2, Hexim1, Mapt, Kansl1, Ddx42, Ccdc47, Ftsj3, Psmc5, Smurf2, ENSMUSG00000099125,
Gm11649, Cacng4, Abca8b, ENSMUSG00000078251, Btbd17, Fdxr, Otop3, Gm23699, Wbp2, Fbf1, Ubald2, Afmid, Tk1, Tepsin, Ndufaf8, Slc25a10, ENSMUSG00000086929, Gm48511, Asxl2, 1110002L01Rik, Dnajc27, Wdcp, Sdc1, ENSMUSG00000096940, Gm23979,
7420701I03Rik, Rad51ap2, ENSMUSG00000097627, Gm35208, Gm48605, Pdia6, ENSMUSG00000116815, Rrm2, Id2, Gm17746, Gm47872, Lamb1, Dus4l, Cog5, Gpr22, Ferd3l, ENSMUSG00000114082, Crppa, Gm34809, Gm4263, Gm17024, Lrrn3, Gm47030, ENSMUSG00000112651, Gm34304,
Pax9, ENSMUSG00000112487, Gm22973, Pnn, Gm47454, Dnaaf2, Pole2, Gm47545, Nemf, Sos2, Arid4a, 3110056K07Rik, ENSMUSG00000113278, Lrrc9, Gm8075, Mir5101, Tmem229b, ENSMUSG00000111933, Gm30025, Erh, Slc39a9, Cox16, Med6, Rbm25, Rnf113a2,
Mlh3, Nek9, Kcnk10, Gm47132, Gm26839, Nrde2, Calm1, Lgmn, Gsc, ENSMUSG00000114826, Papola, Evl, ENSMUSG00000089517, Gm34667, Kif26a, Ighv1-64, ENSMUSG00000088797, Akr1e1, ENSMUSG00000094772, ENSMUSG00000053499, Gm46401, Adarb2, Idi1, Gm48574, Gm47406,
Gm2544, Gm48621, Cdk13, ENSMUSG00000050243, H2ac13, H4c11, Gm11292, H2bc11, Gm11333, H2bc6, ENSMUSG00000080741, H4c3, H1f2, H2bc1, H2ac1, ENSMUSG00000105874, A330102I10Rik, Cdkal1, Fam217a, Eef1e1, ENSMUSG00000114491, Tmem14c, Gm48344, Smim13, ENSMUSG00000085759,
Adtrp, Edn1, Phactr1, Gm33489, Gm33630, Gm47781, 5033430I15Rik, Atxn1, Cks2, Diras2, Ddx41, ENSMUSG00000114633, 1700066J03Rik, Ubqln1, Gm47942, Gm49393, Platr25, Zfp369, Gm48218, Uqcrb, Ramacl, Gm28557, Zfp595, Zfp72, Cast,
Rhobtb3, Slf1, 2210408I21Rik, Gm28526, Arrdc3, ENSMUSG00000089827, Gm17750, Vcan, Tmem167, Xrcc4, Homer1, Arsb, Tbca, F2rl2, ENSMUSG00000118436, Fam169a, ENSMUSG00000114348, ENSMUSG00000103545, Cd180, Rnf180, Gm48684, Pde4d, ENSMUSG00000109853, ENSMUSG00000086201, Gm15322,
ENSMUSG00000114536, Nnt, ENSMUSG00000116207, ENSMUSG00000091221, LOC139441152, Gm3667, Gm48438, Gm48600, Ptprg, Cdhr18, Slc4a7, Ube2e2, Gng2, Rps24, ENSMUSG00000114288, 4930572O13Rik, Dennd6a, Arf4, ENSMUSG00000090861, Prkcd, Nek4, Capn7, Ncoa4, 1700024G13Rik, Cdhr1,
Ghitm, Sftpd, Gm17155, Gm48933, Mapk1ip1l, ENSMUSG00000114977, Ktn1, 4930538L07Rik, Gm49303, Gm49156, ENSMUSG00000082967, Gm8417, Parp2, Rpph1, Rnase9, Mettl17, Slc7a7, Mmp14, Lrp10, ENSMUSG00000115767, Ngdn, Mdp1, Mphosph8, Btf3-ps18, Il17d,
Zdhhc20, Gm37820, ENSMUSG00000115531, Serpine3, Gata4, Kif13b, Hmbox1, Ints9, Nuggc, Ephx2, Gm48998, Gm23225, Gm48982, ENSMUSG00000115315, Gm34589, Slain1, ENSMUSG00000093192, Ndfip2, Gm49000, Mir18, Mir19a, Mir20a, Mir92-1, Mir19b-1, Rap2a,
ENSMUSG00000084476, Gm49071, Rpl37, Ttc33, ENSMUSG00000087532, Gm49095, Gm16311, Slc1a3, Dnajc21, ENSMUSG00000115151, Gm49106, Gm49107, ENSMUSG00000107344, Gm2611, Cdh10, ENSMUSG00000084873, ENSMUSG00000095678, Gm48919, ENSMUSG00000115355, Gm48956, ENSMUSG00000089639, Dap, ENSMUSG00000088062, Erich5, Osr2,
Fbxo43, ENSMUSG00000097679, Zfpm2, Eif3e, Ebag9, Gm41322, Mtss1, ENSMUSG00000097493, Cyrib, Mir30d, Gm37296, Zfp251, Gm35933, ENSMUSG00000068226, Ankrd54, Gtpbp1, Rangap1, Ndufa6, Poldip3, Rnu12, Phf21b, Mir6393, Pdzrn4, Yaf2, Prickle1,
9430014N10Rik, ENSMUSG00000095169, Ano6, Gm17546, Scaf11, Slc38a4, Senp1, ENSMUSG00000097150, Gm49449, Gm49484, Racgap1, Lima1, Gm49494, Cela1, Krt6a, Krt73, Sp1, Pcbp2, Hnrnpa1, Gm37186, Hmox2, Clec16a, ENSMUSG00000076258, Gspt1, Mir1945,
Gm38619, Marf1, Mir484, Top3b, Mir130b, Mir301b, Cdc45, Ufd1, Psmd2, Ephb3, Dnajb11, Tbccd1, St6gal1, Gm49515, Sst, A230028O05Rik, Gmnc, Opa1, ENSMUSG00000116946, Rubcn, Sec22a, Fam162a, Mix23, ENSMUSG00000095319, ENSMUSG00000081651,
B4galt4, Igsf11, 4932412D23Rik, Cd200r1, Cd200, Tagln3, 1700116B05Rik, Alcam, Zbtb11, Or5ac25, Arl6, 4930547E14Rik, Gm49622, Gm15555, Gm26915, Gm38071, Gm11146, ENSMUSG00000084671, ENSMUSG00000116888, ENSMUSG00000084746, Cyyr1, Gm2541, Gm25896, Usp16, ENSMUSG00000055972,
Gm33255, Krtap24-1, Il10rb, A930006K02Rik, Gm49626, Gm49625, Rcan1, Morc3, ENSMUSG00000116927, Gm49907, Scaf8, Tfb1m, 1700102H20Rik, Tmem242, ENSMUSG00000116644, Thbs2, Gm5091, Psmb1, Zfp945, Pdpk1, Tedc2, Traf7, Snord60, Rab26os, Syngr3,
Gm50026, Ciao3, Jmjd8, Ggnbp1, Gm10505, Smim29, ENSMUSG00000116884, Nudt3, Rps10, Srpk1, Tmem217, Umodl1, Gm50127, Zfp952, Zfp81, B3galt4, Col11a2, Pbx2, Zbtb12, Snord52, Bag6, Prrc2a, Gm17705, Ppp1r10, H2-T3,
Ppp1r11, Polr1has, Polr1h, H2-M6-ps, ENSMUSG00000117011, Cdc5l, B230354K17Rik, Aars2, Frs3os, Gm20596, Oard1, Gm49893, ENSMUSG00000102212, Sh3gl1, Sema6b, Plin3, Clpp, ENSMUSG00000089586, Gm17133, 4930583I09Rik, Mtcl1, Dlgap1, Gm20703, Tgif1, Gm49909,
Wdr43, ENSMUSG00000117637, Birc6, Srsf7, Ttc39d, Mta3, ENSMUSG00000117422, 4933400B14Rik, Gm20939, Gm6225, Svil, Cables1, Gm49970, Gm50035, Gm50083, Asxl3, Mapre2, Tpgs2, AW554918, Syt4, Cdc23, Gm41693, Hars1, Hars2, Pcdha1,
Pcdhac2, Pcdhb8, Pcdhgc3, Rnf14, Gm23205, Gnpda1, Gm5820, Lars1, Tcerg1, ENSMUSG00000098284, Gm4840, 9330117O12Rik, ENSMUSG00000118141, Prrc1, Minar2, Gm37774, Prdx1-ps, ENSMUSG00000117860, Haus1, Pstpip2, ENSMUSG00000090451, Gm7798, ENSMUSG00000117739, Cdk2ap2, 2010003K11Rik,
Zdhhc24, Mrpl11, LOC132660285, Gal3st3, Efemp2, Gm16538, Tm7sf2, Sf1, ENSMUSG00000079467, Spindoc, Rtn3, Slc22a8, Bscl2, B3gat3, Tut1, Eef1g, Gm6252, Gm36913, Fen1, Tmem258, Cpsf7, Tkfc, Ms4a14, Ms4a6b, Osbp,
Tle4, Gm50348, Psat1, ENSMUSG00000096796, Gm50378, Smarca2, Vldlr, Pum3, Stambpl1, Kif20b, Pcgf5, Gm50112, ENSMUSG00000089397, Ccnj, Tm9sf3, Arhgap19, Morn4, Avpi1, ENSMUSG00000025194, Scd4, Gbf1, Slc68a1, Gm50444, Gpam, ENSMUSG00000118099,
Zdhhc6, Dclre1c, Camk1d, ENSMUSG00000099246, Gm37160, Cubn, A930004D18Rik, ENSMUSG00000083777, Enkur, Thnsl1, Yme1l1, Mastl, Gm13422, Psd4, Gm25541, Gm13421, Nup214, Swi5, Hspa5, Zbtb6, Gm44291, ENSMUSG00000098953, Gm13571, Rbms1, Gm13593,
Scn1a, ENSMUSG00000085386, Gm13629, Mir7224, Gm37964, Cers6, Sp5, Dlx1, Dlx1as, ENSMUSG00000084791, Ift70a1, ENSMUSG00000105724, Itprid2, Nckap1, Zc3h15, Calcrl, Selenoh, Med19, Tmx2, Gm28635, Ypel4, Smtnl1, Slc43a1, Or8y1-ps1, ENSMUSG00000082028,
Or5w15, Or4a79, Madd, Harbi1, Atg13, Dgkz, ENSMUSG00000075020, Gm10801, D430041D05Rik, Prrg4, Pax6os1, Gm13901, Mettl15, Lgr4, Or4f15, Nop10, Scg5, Dph6, Gm13972, G630016G05Rik, ENSMUSG00000086328, Spred1, Oip5os1, Rtf1, Rpap1,
Hypk, Serinc4, Secisbp2l, Slc27a2, Astl, Gm29010, Vps16, Pced1a, Mcm8, Trmt6, Dstn, Dtd1, Foxa2, Nxt1, Mir1953, Plagl2, E2f1, Pxmp4, Zfp341, ENSMUSG00000097602, Pigu, Ergic3, 6430550D23Rik, Rpn2, Mroh8,
Manbal, Gm14221, ENSMUSG00000087147, L3mbtl1, Tox2, Ywhab, Zswim1, Elmo2, Rnf114, Sall4, Aurka, Cstf1, Gnasas1, ENSMUSG00000098342, ENSMUSG00000082641, ENSMUSG00000078872, Osbpl2, Hey1, Fabp5, Impa1, Cp, Cpb1, Slc2a2, Skil, Kcnmb2,
Gm43666, ENSMUSG00000098254, Atp11b, Gm22043, D3Ertd751e, Sclt1, Slc7a11, ENSMUSG00000104161, Mab21l1, Gm37771, Gm37589, Kcnab1, ENSMUSG00000103513, Rsrc1, Schip1, Ift80, Smc4, Gm20356, Serpini1, Pdcd10, Gm37193, Ctso, Gm26771, Fbxw7, Gm37855,
Cct3, Tsacc, Clk2, Flad1, Rab13, Ilf2, Lce1g, ENSMUSG00000104135, Gabpb2, Arnt, Ensa, Gm43534, ENSMUSG00000087610, ENSMUSG00000085121, Igsf3, Gm42941, Nhlh2, Tspan2, Tspan2os, Trim33, Magi3, ENSMUSG00000106105, Kcnd3os, Rbm15, Csf1,
Amigo1, Sypl2, ENSMUSG00000105961, Psma5, ENSMUSG00000085102, Gm43099, Tmem167b, Olfm3, ENSMUSG00000097311, ENSMUSG00000102729, Gm10959, Gm43751, Gm43653, ENSMUSG00000074237, Gm28543, Pitx2, Mcub, Ostc, Ints12, Gstcd, Manba, ENSMUSG00000080330, Lamtor3, Gm43689, Adh5,
Tspan5, Pkn2, 9530052C20Rik, ENSMUSG00000106424, ENSMUSG00000074196, Spata1, Gm43470, 4930482G09Rik, Gm43487, Tmem68, Tgs1, Clvs1, ENSMUSG00000086233, Tmem67, Gm11846, Triqk, Calb1, Cngb3, Wwp1, Prdm13, Klhl32, Gm11919, Platr9, Kif24, Nudt2,
Dctn3, Ccdc107, Rmrp, ENSMUSG00000087142, ENSMUSG00000092675, Trmo, Rnf20, C630028M04Rik, Nipsnap3a, Gm12510, Txn1, Or2k2, Dnajc25, Gng10, Slc31a1, Gm11268, Ccdc171, Gm26968, Slc24a2, Mllt3, Mir6402, Fggy, Cyp2j9, Usp1, Gm12797,
Pars2, 3110021N24Rik, Btf3l4, Gm12830, Gm29434, ENSMUSG00000028698, Tmem69, ENSMUSG00000088845, ENSMUSG00000094405, ENSMUSG00000096280, Rnf220, ENSMUSG00000087228, Dmap1, Kdm4a, Hivep3, Mfsd2a, ENSMUSG00000086443, ENSMUSG00000086087, Gm12915, Oscp1, Stk40, Clspn, Gm12939, Sfpq, Zmym6,
Gm12958, Gm15906, Bsdc1, Kpna6, ENSMUSG00000073753, Gm17300, Mir7227, Aunip, Tmem50a, Rcan3, Fuca1, Pla2g2d, Gm13029, Gm13016, Arhgef10l, Rcc2, Crocc, Gm13230, ENSMUSG00000096864, Gm13222, ENSMUSG00000082248, Zfp982, Gm20707, Mad2l2, ENSMUSG00000081086,
Pik3cd, Gm13068, Hes3, Steap2, ENSMUSG00000105348, Ptpn12, A930003O13Rik, Srpk2, ENSMUSG00000118576, Slc4a2, Nub1, ENSMUSG00000090671, Dpp6, Insig1, Gm26608, ENSMUSG00000088150, Preb, Ppp1cb, Gm43312, Yes1, ENSMUSG00000107277, Depdc5, Lrpap1, Trmt44, 2210406O10Rik,
Gm42507, Ppp2r2cos, Clnk, Gm43426, Zcchc4, Gm42479, Lias, Rpl9, ENSMUSG00000106706, Gm43281, Tmem33, Gm40314, Nfxl1, Slc10a4-ps, Ppat, Paics, Polr2b, Noa1, ENSMUSG00000106611, ENSMUSG00000105240, Cdkl2, Septin11, Gm43173, Cnot6l, Gm35394,
Gm17092, Sec31a, Cops4, ENSMUSG00000087786, Gm42934, ENSMUSG00000104684, Slc10a6, ENSMUSG00000105826, Ephx4, Gm42902, Glmn, Rpap2, Mtf2, ENSMUSG00000072769, ENSMUSG00000090963, Plcxd1, Gm43246, Tmem119, ENSMUSG00000107353, Gm30657, Gm43051, Tmem120b, Cfap251, Gm37939, Pitpnm2os2,
ENSMUSG00000087784, Chchd2l2, Kctd7, Bcl7b, ENSMUSG00000094372, Prkrip1, ENSMUSG00000106476, Pop7, 9130604C24Rik, Epo, Gnb2, Agfg2, Mad1l1, Tnrc18, Rnf216, Gpr12, Slc46a3, ENSMUSG00000106733, ENSMUSG00000084513, Medag, Gm42642, Gm37883, Gm44424, Pdk4, Sdhaf3,
Gm26774, Rpa3, Gm45062, Smim30, 1110019D14Rik, Gm4876, Capza2, ENSMUSG00000106763, Cped1, Ptprz1, Rnf133, Gm22267, Gm5302, Kcp, ENSMUSG00000097137, Zc3hc1, Tmem209, Ssmem1, Gm43154, Gm13853, Cnot4, ENSMUSG00000095986, Fmc1, Trbj1-1, Trbj1-2,
Trbj1-3, Trbj1-4, Trbj1-5, Trbj1-6, Trbj1-7, Gm43887, Gimap5, Ccdc126, ENSMUSG00000107488, Skap2, Gm44077, Hoxa2, Hoxaas2, Ppm1k, Gm44016, Herc3, Snca, Gm44052, Gm44186, Mrpl35, Immt, Gm44771, St3gal5, Retsat, Elmod3,
Suclg1, Dguok, Gmcl1, Gm44036, Anxa4, ENSMUSG00000108118, Rpn1, Ruvbl1, Kbtbd12, Adamts9, Suclg2, ENSMUSG00000107614, Gm44108, ENSMUSG00000108074, Gm18100, Il5ra, Gm44125, ENSMUSG00000094026, Tmcc1, Wnk1, Gm16556, Lpcat3, Lrrc23, Zfp384, Ing4,
Gm44597, Tead4, Gm44190, Clec12b, Borcs5, Fam234b, Gsg1, Atf7ip, H4c16, Gm43969, Igbp1b, Gm43909, Tm7sf3, Med21, Bmal2, Ipo8, 2610017A05Rik, ENSMUSG00000084083, Rps9, Zfp667, ENSMUSG00000109080, Zfp582, Crx, Fbxo46, Eml2,
Opa3, Polr1g, Clptm1, Bcam, Gm26600, Pvr, ENSMUSG00000090075, Zfp108, Pinlyp, Xrcc1, Cic, Exosc5, Hnrnpul1, Egln2, ENSMUSG00000108592, Ttc9b, Zfp59, Psmc4, Dll3, Rps16, Hnrnpl, Gm44702, Gm26604, Zfp84, Zfp74,
Zfp146, Gm5113, ENSMUSG00000081863, Kctd15, Gm12781, Gm35611, Pop4, Gm28453, Zfp619, A230077H06Rik, AW146154, Gm20449, Zfp788, Lrrc4b, Vrk3, Zfp473, Fuz, Nomo1, ENSMUSG00000108950, Gm7336, Svip, Rps12l1, Gm44743, Mtmr10, Gm45212,
BC046251, Adamts17, Gm44738, Gm30459, ENSMUSG00000069196, Aen, Ttll13, Zscan2, Fah, Hikeshi, Tmem126a, Gm44907, Gm45159, Gm45161, Gm44678, Alg8, Gm45187, Uvrag, Gm45185, ENSMUSG00000089987, ENSMUSG00000082210, Anapc15, Or52z12, Ascl3, A730082K24Rik,
Gm45020, Sox6, Acsm2, Lyrm1, Dcun1d3, ENSMUSG00000109445, E130201H02Rik, ENSMUSG00000108697, Cog7, Gm44987, Ndufab1, Il4ra, Xpo6, Gm44703, Cdipt, Cdiptos, Mylpf, Tbc1d10b, Sephs2, Gm44729, Gm21974, Vkorc1, Tial1, ENSMUSG00000108540, ENSMUSG00000108481,
Hmx3, Ctbp2, Uros, Bccip, Dhx32, Ebf3, Bet1l, Ric8a, Gm45785, Phrf1, Igf2, Gm6471, Nap1l4, Mir6404, Map2k7, Gm49320, Gm44842, Gm44908, ENSMUSG00000109515, Gm31135, Irs2, Gm45592, Gm45560, ENSMUSG00000109582, Coprs,
Gm45408, ENSMUSG00000110356, Nek5, Mrps31, Gm45453, Smim19, Slc20a2, Ap3m2, ENSMUSG00000054822, Zmat4, Gm30692, Ido1, Adam9, Lsm1, Bag4, ENSMUSG00000110351, Brf2, Chrna6, Gm29243, ENSMUSG00000110178, Sgcz, Cenpu, Ing2, ENSMUSG00000074357, ENSMUSG00000110047,
Gm34099, Gm45634, Aadat, Spock3, Slc18a1, Zfp930, Gm10033, Tmem161a, Slc25a42, Klhl26, Kxd1, Lsm4, ENSMUSG00000101854, Gm35256, Ankle1, Mvb12a, Zfp882, Inpp4b, Clgn, Gm50464, Farsa, ENSMUSG00000090043, Tent4b, Aktip, Gm45335,
Gm45766, Bbs2, Nup93, Gins3, Cnot1, 4930513N10Rik, ENSMUSG00000110661, Gm45391, Agrp, Gm5914, Nfatc3, Cog8, Nip7, Nob1, Dhodh, Vac14, Il34, Cog4, Sf3b3, Aars1, Zfp1, Mon1b, Cmip, Gm15684, Gm28324,
Gm45833, Zc3h18, Afg3l1, Dbndd1, Coa6, Gm45746, Gm11168, Gm10720, Gm10719, Gm10717, Gm10715, Msantd4, Gm20416, Cep126, Mir1899, Sesn3, Endod1, Cwc15, Kdm4d, Mre11a, Zfp317, Zfp26, Dnm2, Tmed1, Smarca4,
Ldlr, ENSMUSG00000097155, Spc24, Swsap1, Gm48256, Gm48801, Prdm10, 4930517E14Rik, ENSMUSG00000111771, Gm39317, Kirrel3, ENSMUSG00000066771, Gm27219, Gm48716, Tmem218, Or8c14, Or8g36, Gm35835, Thy1, Vps11, Gm26306, Rps25, Atp5mg, Cep164, Pafah1b2,
Gm31816, Gm5617, Rbm7, Htr3b, Gm8907, Arhgap20, Acat1, ENSMUSG00000087801, Mir5710, Chrna5, Ube2q2, Hmg20a, Peak1, Cox5a, Pml, Gm5122, Kif23, Anp32a, ENSMUSG00000095892, Ubap1l, Ppib, Ciao2a, Gm28195, Foxb1, Rnf111,
Aqp9, ENSMUSG00000104432, ENSMUSG00000096559, Nr1h2-ps, Gm16551, Myo6, Gm29054, Gm27216, Gm2109, Tpbg, Zfp949, Tmed3, 4930524O08Rik, Plscr4, Plod2, B430319G15Rik, ENSMUSG00000065346, Tfdp2, ENSMUSG00000056418, ENSMUSG00000101209, Gm37637, Ppp2r3a, Ryk, Nphp3, Atp2c1,
Pik3r4, Manf, ENSMUSG00000090207, Gm38150, Rbm6, Amt, Tma7, Ccdc12, Gm42470, Ubp1, ENSMUSG00000098161, Eomes, Xirp1, ENSMUSG00000111533, Higd1a, ENSMUSG00000111079, Ccr9, Slc6a20a, Gm17200, Ppp2r3d, Tfe3, Fundc1, Klhl13, Steep1, Rhox12,
Mcts1, Gm23705, Igsf1, Or11n2, ENSMUSG00000083843, ENSMUSG00000096628, Styx-ps, Or13ae2, Gm14807, ENSMUSG00000081397, Tbx22, Gm44593, Diaph2, Armcx3, Chrdl1, Dcx, Gm15201, Gpm6b, Mid1, Gm15726, ENSMUSG00000086695
